# chondrocyte differentiation

Organism: Gallus gallus
Source: Gene Ontology annotations
Aspect: biological process
Evidence codes: IBA biological aspect of ancestor; IDA direct assay; IEA electronic annotation; IEP expression pattern; IMP mutant phenotype; ISS sequence or structural similarity

The process in which a chondroblast acquires specialized structural and/or functional features of a chondrocyte. A chondrocyte is a polymorphic cell that forms cartilage.

Genes annotated directly (8):
- RUNX1 (runt-related transcription factor 1): involved in, IBA
- SHH (sonic hedgehog): involved in, IMP PMID:10976986
- EXFABP (extracellular fatty acid-binding protein): involved in, IEP PMID:1737754
- CCN3 (cellular communication network factor 3): involved in, IBA; IEA
- RUNX2 (runt related transcription factor 2): involved in, IBA
- SOX9 (SRY-box 9): involved in, IDA PMID:10340758; IMP (occurs in limb bud mesenchyme) PMID:22510437; IBA; IEA
- NFIB (nuclear factor I B): involved in, IEA; ISS
- RUNX3 (runt related transcription factor 3): involved in, IBA

Genes annotated directly: involved in, IEA (12):
ADAMTS12, BMP2, BMP4, BMPR1A, BMPR1B, MUSTN1, NPR2, OSR1, RB1, SLC26A2, SNX19, WNT5B

Further genes annotated to more specific terms (8):
- A0A8V0ZYL9
- ATF2 (activating transcription factor 2)
- BMPR2 (bone morphogenetic protein receptor type 2)
- CTDSPL2 (CTD small phosphatase like 2)
- NPPC (natriuretic peptide C)
- SULF1 (sulfatase 1)
- SULF2 (sulfatase 2)
- TSKU (tsukushi, small leucine rich proteoglycan)

Identifier: GO:0002062
Parent terms: is a cell differentiation; part of cartilage development
Child terms with annotated genes: chondrocyte development (10); chondrocyte differentiation involved in endochondral bone morphogenesis (7)
